# cannabidiol hydroxyquinone

Organism: Homo sapiens
Source: Harmonizome dataset CTD Gene-Chemical Interactions
Set type: chemical
Association: gene-chemical associations by manual literature curation
Measurement: association by literature curation

Genes (8):
CYP1A1, TRPA1, CASP8, TRPV2, TOP2A, CAT, TRPV1, GSR

Link: http://ctdbase.org/detail.go?type=chem&acc=C073718
